Paroxysmal exertion-induced dyskinesia ORPHA:98811
Homo sapiens, Enrichr library Orphanet Augmented 2021

Set type: genes associated with a disease
Resource: http://www.orphadata.org/

Genes (102):
LRRC73 C2CD4C MPP2 SLC8A2 CACNG4 B4GALNT4 HPCA ADGRB2 CBARP CERS1 GOLGA2P7 CSPG5 DLG5 NKAIN4 CSNK1E NRSN2 CDH24 SLC6A9 PHYHIP GPC1 SYNGR3 LMTK3 REEP2 MEIS3 CACNB3
CTXN1 SOX12 MGAT5B TMEM240 SEZ6L2 AGRN ENO2 PCBP4 PIANP BRSK2 STXBP1 NUMBL FGD1 PRRT1 GPSM1 EPN2 NDRG4 KLC2 FAM131C GNB3 TMEM132A SLC2A1 NACAD TAGLN3 BRSK1
APLP1 LLGL1 JPH3 PRKCG CAMK2N2 GAL3ST3 PLEKHG5 KIF5A SRRM3 PNCK ADGRL1 NYAP1 ASIC1 RUSC1 C1QL1 ANKRD13B CLSTN1 CEP170B TUBB2B NAT14 GAP43 TMEM59L PCGF2 CASKIN1 PRRT2
CLIP3 NCS1 CELSR3 PPFIA3 KIF3C CADM4 DDR1 CELSR2 SLC4A3 FAM171A2 NCDN PRR36 ARHGAP39 CACNG7 TUBB3 CKB TMEM198 MAPK8IP1 CNIH2 L1CAM AGAP1 SH2D5 DBN1 RCOR2 EFNB3
NLGN2 TMEM151B
